# Herpes simplex encephalitis

Organism: Homo sapiens
Source: Enrichr library Rare Diseases AutoRIF ARCHS4 Predictions
Set type: genes associated with a disease
Resource: https://amp.pharm.mssm.edu/geneshot/

Genes (200):
PRKCD, SIGLEC1, PTAFR, CYBA, PIK3AP1, STX11, ADAM8, PPP1R18, NFKB2, NCF2, STK40, GPSM3, LITAF, IRF5, WAS, LCP2, LILRB4, CCR5, TGFB1, CCRL2, VAV1, SOD2, RELB, ELL, OAS1,
TICAM1, ARAP1, C3AR1, PPM1M, NINJ1, PTPN6, RAB7B, EHBP1L1, PLAUR, TNFAIP2, CASP5, ITGAX, CHST15, SECTM1, ARHGAP30, MGAT1, CYBB, MYO9B, APOBR, IL10RA, GRAMD1A, MYO1G, FTL, TBXAS1, UNC93B1,
ARRB2, PARP10, CD14, LILRB3, HCK, PILRA, LAPTM5, ADA2, GRN, ZC3H12A, NCF1B, EHD1, RASSF5, CTSH, BCL3, NPL, TRAF1, NFKB1, STAT6, SMAP2, SRC, OAS2, SLC15A3, RNF19B, IFI35,
ARHGAP27, HLA-E, AP5B1, RIN3, SLAMF7, OGFR, ICAM1, TLR8, MMP19, SPHK1, IL6R, CMPK2, HLA-B, LILRB2, C1QC, ELF4, FMNL1, LSP1, CD163, LILRA6, PFKFB3, MAN2B1, RHOG, CSF2RB, TRIM25,
CD68, IFNGR2, MOB3C, CTSZ, MX2, NOD2, SH3BP1, TYROBP, CD274, VASP, OSCAR, MPEG1, SBNO2, LILRB1, APOL3, OASL, TOM1, STXBP2, ADGRE2, TNFRSF1B, NCF4, SIGLEC9, AQP9, NCF1C, HELZ2,
MVP, RHBDF2, TFEB, CYTH4, EMILIN2, THEMIS2, TAP1, SLC2A6, ACSL1, MAPKAPK2, PIK3R5, PIM3, GBP2, CYTH1, ADORA2A, CCR1, IL1RN, TNIP1, SQOR, IRF1, HCLS1, CTSS, LILRA3, CLEC4E, LRRC25,
SPI1, TCIRG1, SLC43A2, CXCL16, NFKBIE, GPR84, CEBPB, C1QA, FGR, TMEM127, PLEKHO2, CTSB, LYN, TYMP, MSC, AOAH, AMPD3, GMIP, CD40, PARP12, PSAP, TNFRSF14, LAP3, PLEKHM2, CD53,
CSF1R, IRF7, DHX58, SIRPA, SOCS3, GNAI2, GPR132, IRF9, RPS6KA1, PLEKHO1, FCGRT, RAPGEF1, GRINA, IFIT3, NADK, TLR2, CD4, LGALS9, HLA-A, EFHD2, GAA, IFI30, FCER1G, C5AR1, NCF1
